PD228337
Homo sapiens, Probes & Drugs

Targets (12):
- NR4A1 (nuclear receptor subfamily 4 group A member 1): biochemical pActivity 4.74
- HSD17B10 (hydroxysteroid 17-beta dehydrogenase 10): biochemical pActivity 4.4
- TDP1 (tyrosyl-DNA phosphodiesterase 1): biochemical pActivity 5.4
- L3MBTL1 (L3MBTL histone methyl-lysine binding protein 1): biochemical pActivity 5.0
- CTDSP1 (CTD small phosphatase 1): biochemical pActivity 5.51
- RECQL (RecQ like helicase): biochemical pActivity 4.65
- MAPT (microtubule associated protein tau): biochemical pActivity 5.1
- APEX1 (apurinic/apyrimidinic endodeoxyribonuclease 1): biochemical pActivity 4.45
- NSD2 (nuclear receptor binding SET domain protein 2): biochemical pActivity 4.91
- POLB (DNA polymerase beta): biochemical pActivity 4.9
- GLMU: biochemical pActivity 4.04
- PTPN7 (protein tyrosine phosphatase non-receptor type 7): biochemical pActivity 5.85
